Organism: Homo sapiens
Source: Human Reference Atlas ASCT+B tables
Organ: fallopian tube
References: https://doi.org/10.1016/j.celrep.2021.108978

Gene markers (1):
- JCHAIN (joining chain of multimeric IgA and IgM)

Cell type: plasma cell, fallopian tube
Located in: lamina propria of Fallopian tube intramural segment; lamina propria of Fallopian tube isthmus; lamina propria Fallopian tube ampulla; lamina propria of Fallopian tube infundibulum; lamina propria of Fallopian tube fimbria
